# FAR/SIP/STRIPAK complex

Organism: Homo sapiens
Source: Gene Ontology annotations
Aspect: cellular component
Evidence codes: IBA biological aspect of ancestor; IDA direct assay; IEA electronic annotation; IPI physical interaction; ISS sequence or structural similarity

A conserved protein phosphatase type 2A complex which contains a protein phosphatase type 2A, a protein phosphatase regulatory subunit, a striatin, an FHA domain protein and other subunits (at least six proteins). In fission yeast this complex negatively regulate the septation initiation network at the spindle pole body.

Genes annotated directly (17):
- PPP2CA (protein phosphatase 2 catalytic subunit alpha): part of, IDA PMID:29063833; IDA PMID:33633399; IPI PMID:33633399; IEA
- MOB4 (MOB family member 4, phocein): part of, IDA PMID:18782753; IDA PMID:33633399; IPI PMID:33633399
- STK25 (serine/threonine kinase 25): part of, IDA PMID:18782753; IEA
- STK26 (serine/threonine kinase 26): part of, IDA PMID:18782753; IEA
- STRN3 (striatin 3): part of, IDA PMID:18782753; IDA PMID:30622739; IPI PMID:33633399; IBA; 1 more
- PPP2R1A (protein phosphatase 2 scaffold subunit Aalpha): part of, IDA PMID:18782753; IDA PMID:33633399; IPI PMID:33633399
- STRIP1 (striatin interacting protein 1): part of, IDA PMID:18782753; IDA PMID:30622739; IDA PMID:33633399; IPI PMID:33633399; 1 more
- STRN4 (striatin 4): part of, IDA PMID:18782753; IDA PMID:32640226; IBA; IEA
- PDCD10 (programmed cell death 10): part of, IDA PMID:18782753; IBA
- STK24 (serine/threonine kinase 24): part of, IDA PMID:18782753; IEA
- STRIP2 (striatin interacting protein 2): part of, IDA PMID:18782753; IBA
- SLMAP (sarcolemma associated protein): part of, IDA PMID:29063833; IDA PMID:30622739
- CTTNBP2 (cortactin binding protein 2): part of, ISS; IEA
- SIKE1 (suppressor of IKBKE 1): part of, IDA PMID:30622739
- PPP2CB (protein phosphatase 2 catalytic subunit beta): part of, IDA PMID:18782753; IEA
- STRN (striatin): part of, IDA PMID:18782753; IBA; IEA
- CTTNBP2NL (CTTNBP2 N-terminal like): part of, IDA PMID:18782753

Identifier: GO:0090443
Synonyms: SIN inhibitory phosphatase (SIP) complex; SIN inhibitory phosphatase complex; SIP complex; striatin interacting phosphatase and kinase complex
Parent terms: is a protein-containing complex
